BL2439 (RBM9)
Homo sapiens, Harmonizome dataset NURSA Protein Complexes

Set type: protein complex
Association: protein-protein complex associations by identification of protein in complex recovered using IP-MS
Measurement: protein complex by immuno-precipitation followed by mass spectrometry

Genes (174):
ACTG1, ADNP, AHCTF1, AKAP8, ANKHD1-EIF4EBP3, ARFGAP2, ASH2L, ASXL1, ATP5F1B, BCOR, CCAR2, CDK3, CHD4, CHTOP, CLTC, CPS1, DCD, DDX17, DDX21, DDX5, DGCR8, DNAJC9, DOCK3, DROSHA, DYNC1H1,
EEF1A1, EHMT1, EHMT2, ELAVL1, ENO2, EPRS1, FBXO11, FHIP1B, FLG2, FLNA, GATAD2A, GATAD2B, GEMIN5, GEN1, GTF2I, H2AC25, H2BC21, HCFC1, HDAC2, HDAC9, HIP1R, HNRNPA1, HNRNPA2B1, HNRNPA3, HNRNPAB,
HNRNPC, HNRNPD, HNRNPF, HNRNPH2, HNRNPK, HNRNPM, HNRNPR, HNRNPU, HOOK1, HRNR, HSP90AA1, HSPA1B, HSPA1L, HSPA5, HSPA8, HSPA9, HSPB1, HSPD1, ILF2, INTS1, KDM1A, KPNA2, LGALS7B, LMNA, MAD1L1,
MATR3, MBD3, MCM7, MDC1, MEN1, MIDEAS, MKI67, MPRIP, MTA3, MTHFD1, MTREX, NAT10, NCOA5, NCOA6, NCOR1, NOLC1, NONO, NPM1, NUMA1, ORC1, PABPC4, PAGR1, PAXIP1, PCBP3, PHF8,
PHLDB1, POGZ, POLR1A, POLR1C, POLR1F, POLR1G, POLR2C, PRKDC, PRMT5, PRRC2C, QSER1, RACGAP1, RAI14, RANBP2, RAVER1, RBFOX1, RBFOX2, RBM47, RFC4, RIF1, RNF40, SAMD9, SET, SF3B1, SF3B2,
SFPQ, SHMT1, SHMT2, SIN3A, SMARCA4, SMARCA5, SMARCD3, SMC2, SMC3, SMC4, SMTN, SNRNP200, SOS1, SPTAN1, SPTBN1, STEAP4, STXBP1, SYNCRIP, TARDBP, TBL1X, TCOF1, TKT, TOP2B, TPR, TRIM28,
TRPM6, TUBA1C, TUBA4A, TUBB, TUBB2B, TUBB3, TUBB4B, U2AF2, UACA, UBA52, UBAP2L, UBR5, WDHD1, WIZ, WTAP, XRCC6, YBX1, ZCCHC8, ZFR, ZMYND8, ZNF326, ZNF592, ZNF644, ZNF687
